intellectual developmental disorder with dysmorphic facies and behavioral abnormalities
Rattus norvegicus, Alliance of Genome Resources disease annotations

An autosomal dominant intellectual developmental disorder that has material basis in heterozygous mutation in FBXO11 gene on chromosome 2p16.

Identifier: DOID:0061129
Synonyms: FBXO11-related NDD; FBXO11-related neurodevelopmental disorder; IDDFBA
Parent terms: is a autosomal dominant intellectual developmental disorder; is a syndrome; is a Facies
Evidence codes: IEA electronic annotation

Associated genes (1):
- Fbxo11 (F-box protein 11): implicated via orthology, IEA based on FBXO11 (Hsa)
